GO term: testosterone 16-alpha-hydroxylase activity
Species: Mus musculus
Database: Gene Ontology annotations
Description: Catalysis of the reaction: O2 + reduced [NADPH--hemoprotein reductase] + testosterone = 16alpha,17beta-dihydroxyandrost-4-en-3-one + H+ + H2O + oxidized [NADPH--hemoprotein reductase].
Identifier: GO:0008390
Parent terms: is a steroid hydroxylase activity; is a oxidoreductase activity, acting on paired donors, with incorporation or reduction of molecular oxygen, reduced flavin or flavoprotein as one donor, and incorporation of one atom of oxygen
Aspect: molecular function
Evidence codes: ISO sequence orthology

Genes annotated directly: enables, ISO (8):
- Cyp2b10 (cytochrome P450, family 2, subfamily b, polypeptide 10)
- Cyp2b19 (cytochrome P450, family 2, subfamily b, polypeptide 19)
- Cyp3a59 (cytochrome P450, family 3, subfamily a, polypeptide 59)
- Cyp3a57 (cytochrome P450, family 3, subfamily a, polypeptide 57)
- Cyp2b23 (cytochrome P450, family 2, subfamily b, polypeptide 23)
- Cyp3a25 (cytochrome P450, family 3, subfamily a, polypeptide 25)
- Cyp2b9 (cytochrome P450, family 2, subfamily b, polypeptide 9)
- Cyp2b13 (cytochrome P450, family 2, subfamily b, polypeptide 13)
